PTN (Homo sapiens): relations recorded in MSigDB transcription factor motif sets

PTN has its expression controlled by FOXO4; MEIS1; SRY; ZEB1.